# ubiquitin conjugating enzyme activity (GO:0061631)

Organism: Rattus norvegicus
Source: miEAA, GO Annotations indirect mature

microRNAs (2):
rno-miR-133a-3p, rno-miR-199a-5p
